# Transport of the SLBP independent Mature mRNA

Organism: Rattus norvegicus
Source: Reactome, Enrichment Map gene sets
Note: members projected from human orthologs

Genes (33):
Aaas, Alyref, Eif4e, Ncbp1, Ncbp2, Ndc1, Nup107, Nup133, Nup153, Nup155, Nup160, Nup188, Nup205, Nup210, Nup214, Nup35, Nup37, Nup42, Nup43, Nup50, Nup54, Nup58, Nup62, Nup85, Nup88,
Nup93, Nup98, Nxf1, Pom121, Rae1, Ranbp2, Sec13, Tpr

Identifier: R-RNO-159227.1
